# eosinophil, bonemarrow pelvis

Organism: Homo sapiens
Source: Human Reference Atlas ASCT+B tables
Organ: bonemarrow pelvis

Gene markers (7):
- CLC (Charcot-Leyden crystal galectin)
- CPA3 (carboxypeptidase A3)
- GATA2 (GATA binding protein 2)
- HDC (histidine decarboxylase)
- HPGDS (hematopoietic prostaglandin D synthase)
- IL5RA (interleukin 5 receptor subunit alpha)
- MS4A3 (membrane spanning 4-domains A3)

Protein markers (4):
- CD125+
- CCR3+
- FcER1A+
- CD123+

Located in: Bone marrow
